Phenotype: abolished cell population growth on tetrapeptide nitrogen source
Species: Schizosaccharomyces pombe
Database: PomBase single-locus phenotype annotations
Description: A vegetative cell population growth phenotype in which a cell population does not grow in a medium containing a tetrapeptide such as Leu-Ser-Lys-Leu as the nitrogen source.
Identifier: FYPO:0001577
Synonyms: abolished vegetative cell population growth on tetrapeptide nitrogen source; cell population growth on tetrapeptide nitrogen source abolished
Parent terms: is a abolished vegetative cell population growth

Genes whose perturbation gives this phenotype (2):
- ubr11 (ubiquitin-protein ligase E3 Ubr11): ubr11delta (deletion, cell growth assay) PMID:22226946
- isp4 (plasma membrane OPT oligopeptide transmembrane transporter family Isp4): isp4delta (deletion, cell growth assay) PMID:9643541; isp4delta (deletion, cell growth assay) PMID:22226946
